Set: ascl2
Organism: Homo sapiens
Source: Harmonizome dataset GeneRIF Biological Term Annotations
Set type: biological term
Association: gene-biological term associations from literature-supported statements describing functions of genes
Measurement: association by literature curation
achaete-scute family bHLH transcription factor 2. This gene is a member of the basic helix-loop-helix (BHLH) family of transcription factors. It activates transcription by binding to the E box (5'-CANNTG-3'). Dimerization with other BHLH proteins is required for efficient DNA binding. Involved in the determination of the neuronal precursors in the peripheral nervous system and the central nervous system. [provided by RefSeq, Jul 2008] (NCBI Entrez Gene Database, 430)

Genes (4):
ASCL2, KDM4A, MIR302A, NCOR1
